Gene list: MP_DECREASED_TELOMERE_LENGTH
Species: Mus musculus
Database: MSigDB 2026.2.Mm, Mammalian Phenotype Ontology
Description: reduction in the average length of the terminal repetitive DNA section of a chromosome that is involved in chromosomal replication and senescence and protects the end of the chromosome from deterioration; normal length is a few hundred base pairs
Exact source: MP:0030927

Members (11):
Neil2 Ten1 Dkc1 Dna2 Fancc Pold3 Pot1a Tert Tinf2 Trp53 Terc
